macrophage activation
Mus musculus, Gene Ontology annotations

A change in morphology and behavior of a macrophage resulting from exposure to a cytokine, chemokine, cellular ligand, or soluble factor.

Identifier: GO:0042116
Synonyms: macrophage polarization
Parent terms: is a myeloid leukocyte activation
Child terms with annotated genes: microglial cell activation (39); macrophage activation involved in immune response (21)
Aspect: biological process
Evidence codes: IBA biological aspect of ancestor; IDA direct assay; IEA electronic annotation; IMP mutant phenotype; ISO sequence orthology; ISS sequence or structural similarity; NAS non-traceable author statement; TAS traceable author statement

Genes annotated directly (24):
- Abcc1 (ATP-binding cassette, sub-family C member 1): acts upstream of or within, IMP (part of response to lipopolysaccharide) PMID:17169333
- C1qtnf4 (C1q and tumor necrosis factor related protein 4): acts upstream of or within, IMP PMID:33080044
- Card6 (caspase recruitment domain family, member 6): acts upstream of or within, IDA PMID:32102753; IMP PMID:32102753
- Epsti1 (epithelial stromal interaction 1): acts upstream of or within, IMP PMID:29217193
- Foxp1 (forkhead box P1): involved in, ISS; ISO
- Hspa12a (heat shock protein family A (Hsp70) member 12A): acts upstream of or within, IMP (occurs in liver) PMID:30455376
- Ifng (interferon gamma): involved in, IBA
- Ighe (Immunoglobulin heavy constant epsilon): involved in, ISO
- Il4 (interleukin 4): involved in, ISO
- Jmjd6 (jumonji domain containing 6): acts upstream of or within, IMP PMID:15345036
- Lcn10 (lipocalin 10): acts upstream of or within, IMP PMID:35757735
- Mir505 (microRNA 505): acts upstream of or within, IMP (occurs in M2 macrophage) PMID:31544253
- Nr4a1 (nuclear receptor subfamily 4, group A, member 1): acts upstream of or within, IMP PMID:35757735
- Pla2g10 (phospholipase A2, group X): acts upstream of or within, IDA (occurs in M2 macrophage) PMID:26828067
- Pla2g3 (phospholipase A2, group III): acts upstream of or within, IDA (occurs in M2 macrophage) PMID:28947740
- Rela (Rela proto-oncogene, NFKB subunit): involved in, TAS (part of cellular response to lipopolysaccharide; occurs in macrophage) PMID:29435413
- Slc11a1 (solute carrier family 11 (proton-coupled divalent metal ion transporters), member 1): acts upstream of or within, IMP PMID:19116231; IDA PMID:8529105
- Slc7a2 (solute carrier family 7 (cationic amino acid transporter, y+ system), member 2): acts upstream of or within, IMP (occurs in bone marrow) PMID:16703566
- Stk39 (serine/threonine kinase 39): involved in, IMP PMID:31786261
- Tlr1 (toll-like receptor 1): involved in, NAS PMID:11095740
- Tlr4 (toll-like receptor 4): involved in, TAS (part of cellular response to lipopolysaccharide; occurs in macrophage) PMID:29435413; IEA; ISO; ISS PMID:10835634
- Tmem106a (transmembrane protein 106A): involved in, IDA PMID:26215746; IBA
- Tmem229b (transmembrane protein 229B): acts upstream of or within, IDA (occurs in M2 macrophage) PMID:31544253
- Wnk4 (WNK lysine deficient protein kinase 4): involved in, IMP PMID:31786261

Genes annotated directly: involved in, IEA; ISO (4):
- Crtc3 (CREB regulated transcription coactivator 3)
- Edn2 (endothelin 2)
- Fcer2a (Fc receptor, IgE, low affinity II, alpha polypeptide)
- Il13 (interleukin 13)

Further genes annotated to more specific terms (48):
Fpr2 Plcg2 Tlr3 Syk Sbno2 Naglu Cx3cl1 Ticam1 Tnf Snca Ifngr2 Sucnr1 Jak2 C5ar1 Nmi Ifngr1 Il10 Trem2 Casp1 Havcr2 Il10ra Mir7116 Il33 Tlr2 App
C1qa Ager Trex1 Kcnj8 Ifnb1 Aif1 Clu Lbp Tlr6 Ifi35 Fpr3 Csf1r Tyrobp Itgam Tlr9 Grn Nampt Cx3cr1 Trpv1 Hmgb1 Dysf Prkce Jun
